Smarcad1 (SNF2 related chromatin remodeling ATPase with DExD box 1) (part 1 of 4)
Mus musculus, TFLink, small- and large-scale evidence

Targets (12402):
Pcgf5, Eci2, Nr1i3, Arg2, Ascl4, Gm6525, Rpl3l, Sptssb, Nphs1, Dr1, Dnajc16, Wdfy2, Ccdc85c, Sned1, Sh3glb1, Trim45, Sgip1, Dolk, Luzp4, Exd2, Fiz1, Scyl2, Baalc, Rnf19a, Gm11099,
Tulp4, Slc20a1, Cimap2, Gabbr1, Rsph1, Spryd3, Zfp566, Tbc1d23, Abcg3, Palld, Smad6, Qsox1, Abcb8, Qser1, Slc2a3, Tldc2, Tent5d, C8a, Map1a, Tent2, Wdr37, Rnf17, Myom3, P2rx5, Mettl8,
Slamf7, Il17rd, Snai2, Meiosin, Tpcn1, Msl3, Acp6, Thoc7, Npm1, Kif2c, Rpl21, Capn8, Ccdc60, Or10ak7, Slc27a1, Phkg1, Parp3, Ppfia2, Rpl13, Abca1, Mrps17, Tor2a, Gm10964, Pald1, Cyp2f2,
Gps1, Cstad, Foxp1, Adam33, Ankrd45, Depdc5, Pon1, Acap1, Il17c, Fdx2, Cep97, Vps26c, Lamb3, Cln8, Slc25a42, Cops8, Pdzd9, Dpy30, Ltf, Pgm2, Stox1, Arrb2, Arrb1, Lcorl, Lbx1,
Marchf2, Ptchd1as, Rpl9-ps6, Mgst1, Rgs10, Cacnb4, Rab11b, Sema4a, Camkv, Ugdh, Sarnp, Rnf10, Ucn, Etnk2, Stum, Sart3, Scn2a, Trip10, Cenpi, Ugt1a2, Nucks1, Gripap1, Pign, Nxph2, Gmppb,
Uprt, Creb3l4, Taf5, Fam8a1, Ttc9c, Lynx1, Rasd2, Fscn3, Snorc, Lactb, Tacstd2, Cmc4, Tcfl5, Tdrp, Fuca1, Zbtb47, Mrto4, Gmpr2, Polr2d, Lypla1, Galnt3, Nfxl1, Carns1, Zfp442, Zfp108,
Gnptab, Rnf24, Kiaa0100, Cops3, Irak4, Gsto2, Cyp2c40, Unk, Sgms1, Nrdc, Bank1, Prcc, Lman2l, Cops7b, Vma12, Stx6, Ppp1ca, Ttc34, Itga4, Ugt1a5, Tox3, Gabrq, Nxnl1, Hbq1a, Tmem120a,
Tmx2, Aebp1, Tmem45a, Nlrp3, Dhx36, Cecr2, Arl2bp, Gpr156, Psen1, Ccl20, Psmf1, Prima1, Slc39a2, Sp100, Snx2, Krtap6-3, Uchl3, Cd2bp2, Gjb2, Ranbp9, Ppp2r2b, Uap1l1, Pdzk1, Rhoh, Rasl10b,
Pdss1, Rnf217, Fam20c, Cbr4, Osbpl9, Gna11, Qki, Il1rl2, Uvssa, Rpl7l1, Akap1, Commd8, Ncam2, Crtc2, Sos1, Tasp1, Sec14l4, Tada2b, Gm10188, Sox8, Cdc40, Mecom, Hhatl, Ptcd2, Ccnc,
Samtor, Agrn, Otub1, Nlrp1a, Atxn7l3b, Kdm3a, Zfp866, Pgap3, Tenm4, Kcnv2, Mxra7, Irgc, Serpinc1, Epha10, Gadd45gip1, Rab7, Skap1, Elp2, Dcaf12, Mier1, Klhl4, Cfap58, Mbtps1, Slc44a5, Hs3st3b1,
Zfp345, Ak1, Cdc37l1, Nif3l1, Tcaf2, Pfkp, Rad52, Epb41l3, Bzw1, Nip7, Nek1, Sh2d4a, Bahcc1, Ppp1r13b, Tmem167b, Ucp1, Tmed4, Gdi2, Aldh8a1, Myh9, Fastk, Zranb3, Tmem19, Lrrc75a, Postn,
Ptn, Sdhc, Dusp15, Smim14, Tulp2, Osbp2, Arpc5, Dcun1d1, Sack1b, Tnfrsf9, Map3k21, Cfap206, Tmprss7, Nelfe, Ap4b1, Tmco6, Scube2, Amy1, Ubtd2, Atp2a3, Dnajc24, Ppp4r3b, Btbd1, Cdc25c, A730071L15Rik,
Uevld, Ush1g, Tomm34, Rev1, Nxf1, Gm28047, Hpd, Rpl23a, Prdm4, Ppip5k1, Dynll2, Naa60, Cdkn1b, Hacd4, Cdkn1a, Dtd1, Gde1, Acap2, Prpf3, Enpp1, F3, Gnb1, Arnt, Dll1, Spast,
Amn, Mmp28, Gpalpp1, Tob2, Hspe1, Polr3d, Ajm1, Ror2, Irak2, Cd46, Dnaaf5, Slco4a1, Slc6a17, Lancl1, Myog, Tgfb1, Gimap8, Dnm2, Npr1, Rad51, Cemip, Amotl2, Cwh43, Vps35, Inhbe,
Cenpw, Mospd3, Dtl, Frmd3, Sun2, Styx, Ankfy1, Phf13, S100pbp, Ctif, Hs3st1, Matcap1, Hnf1b, Galc, Cdk6, Stat3, Wasf1, Sarm1, Cxcl1, Icosl, Pgam2, Calml4, Mfsd6, Acadvl, Zfp644,
Arih2, Evpl, Nup50, Ppp1r3c, Arhgef7, Scyl3, Tle4, Nup153, H2bc21, Thbs3, Bco2, Gabrr2, Zfand3, Apbb1, Zfp553, Krtap12-21, Zfp263, Crkl, Kbtbd13, Mst1r, Mydgf, Tcam1, Dolpp1, Il25, Lamc2,
Nnat, Ro60, Mindy1, C1d, Zfp91, Nectin3, Arhgef10l, Atp1b1, Cep85, Ms4a20, Galnt18, Cdc14a, Vmn1r87, Krt84, Foxl1, Gm37240, Stimate, Hcar1, Actr1a, Slc44a2, Rmnd5b, Rai1, Ap1ar, Tmem87b, Kcnu1,
Gm9945, Fbxo33, Fam43b, Hes5, Hhip, Prkar2b, Ch25h, Pard6b, Crebrf, Angptl2, Gadd45g, Ccs, Ephb1, Bambi, Msmb, Dohh, Ppp2r3d, Mafb, Hoxb8, Med28, Rprd2, Parp9, Gnai3, Thop1, Atxn10,
Lbr, Sec24a, Prkcq, Ppp3cc, Wipi1, Ntm, Nefh, Lactb2, Mamstr, Ifnk, Trib1, Zfp764, Niban3, Abr, Cars2, Tnrc6b, Trim16, Crygc, Zfp990, Ostf1, Pcyox1l, Tmem184b, Hdhd3, Ogg1, Hectd2,
Igkv8-30, Zap70, Gpr153, Elp4, Dgkz, Rasgrp3, Eif3g, Serpinb6a, Bcam, Ighg2b, Pds5b, Sec14l5, Sirt4, Zfp459, Skil, Dapk2, Tanc1, Abraxas1, Scrn1, Sowahc, Lyg1, Gpr19, Gm42688, Xkr4, Bnc2,
Eif4e3, Atp6v0a1, Nxph3, Gem, Hypk, Adamts3, Rps18, Bdh1, Edar, Polr1f, Ergic3, Nudt6, Kcnv1, Mtcp1, Fchsd2, Mmut, Sema5a, Cdkl4, Tmem221, Nek2, Morc4, Qtrt1, BC024978, Or10k2, Myh11,
Tmem179, Ppp1r3e, Inpp5a, Hebp2, Pou2f2, Armh3, Fibin, Lrrc8e, Cfap46, Prkci, Meig1, Cyyr1, Lhfpl2, Serinc4, Traf4, Tamalin, Myo3b, Veph1, Nwd1, Ecscr, Gxylt1, Kcnn1, Dlg3, Dph1, Gchfr,
Tmem245, Impdh1, Spop, Gypc, Morc2a, Pex16, Xpo5, Nacc2, Copz2, Coq6, Igsf9b, S100a11, Nrn1l, Iqcf3, Pigb, Zbtb34, Pum2, Ttk, Ahctf1, Strbp, Gm10801, Grid1, Zfp652, Hnrnpll, Runx3,
Hmox2, Prickle4, Rpl14, Tmem202, Slc7a2, Fabp6, Gnl3l, Ftsj1, Syvn1, Lyst, Dpf1, Adprm, Slc5a8, Gosr2, Akap13, Vdr, Prdm5, Satb2, Hdac4, Cdkn2a, Ildr2, Sirt2, Nufip2, Nono, Lrfn1,
Rpl28, Gm15446, Rab33b, Gng2, Rnf141, Ints11, Gm9903, Twf1, Ubash3a, Tmem39b, Gins1, Atp5mj, Stx12, Golga2, Stambpl1, Ercc1, Chst15, Map3k4, Apod, Fgfr1op2, 4930442H23Rik, Fhad1, Zc3h7b, Fos, Cnnm3,
Neurl4, Arf3, Tgfbrap1, Wnt9a, Tlx2, Ptpn1, Phactr2, Septin4, Ttll4, Ppig, Polg2, Mib1, Bcor, Ccm2, Ddb1, Ankrd54, Smim31, Ighv6-3, Tm7sf2, Eps8l3, Klhl10, H2bc18, Ercc3, Slc22a12, Npnt,
Sprn, Morn4, Rprd1a, Nup42, Or13c7d, Cd24a, Myl1, Ttc13, Slc30a6, Aox3, Lats1, Ebna1bp2, Marchf4, Ifnl2, Cnksr2, Kazn, Lpin1, Prdm14, Smim24, Foxp4, Eif6, Zfp770, Pgam1, Spata21, 1810062G17Rik,
Gsta4, Pttg1ip2, Zfp560, Brcc3, Hsdl2, Rbmxl2, Siva1, Col13a1, Vmn1r192, Lair1, Snx8, Eapp, Oscar, Setd1a, Acmsd, H3c2, Gcnt2, Rnf14, Ccdc127, Scg3, Aars1, Clec12a, Cldn34c1, Trap1a, Prss46,
Cdhr18, Parp6, Aknad1, Ccdc77, Adamtsl4, H2-T13, Col12a1, Kcnn2, Pcnx3, Cdh6, Sctr, Abca3, Gpam, Pex6, Acat3, Glo1, Itga3, Alox15, Fgf15, Myl6b, Eps8, Cdc123, Polr1b, Cryl1, Rmdn1,
Sec63, Cxcl10, Rreb1, Timeless, Aar2, Kdsr, Dennd3, Cacna1s, Tecr, Smim12, Dennd11, Tepsin, Heatr3, Cog1, Gli3, Sirpa, Adgrg3, Manba, Sebox, Ndufs2, Entpd7, Morn5, Atp13a2, Top3a, Chn1,
Plekhm2, Timcc, Krr1, Ptpn22, Rhoj, Sapcd2, Slc1a7, Vezf1, Cacna1e, Rap1gap2, Gbp7, Tcf24, Odf2, Cep128, Ces1f, Apof, Ccdc157, Abcf3, Kcne2, Abcb4, Incenp, Tmprss12, AA474408, Pomt2, Katnal1,
Papola, Chordc1, Alyref2, Dido1, Asl, Gnat2, Usp24, Dkk2, Kdm6a, Lin7c, Hnrnpa3, Cox7c, Syde2, Zbtb1, Zfp936, AW554918, Hbp1, Lrrc10b, Naxe, Pcsk1, Foxn3, Pcgf1, Pnma2, Snph, Herc4,
Supt20, Cavin3, Lgr4, Gemin5, Ascc3, Rhof, Klhl34, Spata24, Arfgef2, Cnr1, Nipsnap2, Nck2, Grid2, Ttyh1, Rnf144a, H2ac13, Cenpu, Ccnl2, Tmed8, Tcirg1, Tcp11, Fnbp1l, Fut9, Ermap, Kdm8,
Utp11, Clcn5, Adamtsl5, Acaa2, Cltb, Serping1, Zfp664, Phf20l1, Gm10604, Arid3c, Cyb561a3, Orc1, Pom121, Rufy2, Arhgap36, Setmar, Pin4, Pla2g2c, Ipo8, Swt1, Cbfb, Gsc2, Kat8, Zfp110, Ttc3,
Cnih3, Ak5, Parg, Apbb3, Trpc4ap, Htatsf1, Acbd3, Lrrc71, Kcna5, Ywhab, Slc4a5, Lat2, Mob1b, Kcnq4, Dclre1b, Caprin2, Tfip11, Lcp1, Slc4a8, H1f7, Wdr95, Pkdcc, Mapk7, Agl, Zfp961,
Gmpr, Uqcrc2, Akap17b, Rnf31, Arl6ip1, Zbtb35, Defb45, Ccdc47, Anxa6, Dbr1, Nrm, Thsd7b, 4930523C07Rik, Bicdl1, Lcn12, Ero1a, Exosc3, Plekhg5, Mzt1, Mthfsd, Egln2, Nucb1, Acadm, Upk1a, Atp6v0c,
Ido1, Dusp16, Kbtbd11, Pkn2, Sp110, Wdr83, Cpne9, Rasa2, Il12rb1, Kcnip3, Vwa1, Nudt8, Spata3, Mstn, Drc11l, Ptk7, Bfsp1, Pik3c2a, Hspa13, Trnau1ap, Arfip2, Cd244a, Casp3, Pten, Etaa1,
Cobll1, Qars1, Aicda, Mrpl40, Cab39, Rcn2, Cfap221, Asb7, Nhp2, Or10g6, Krtap14, Capn10, Micall1, Rpf1, Frmd5, Psd4, Sugct, AI987944, Zswim6, Sec31b, Ogfrl1, Ybx2, Rbms1, Ucma, Klhdc1,
Ddx50, Pou4f2, Sox15, Tbx21, Pi4kb, Hpgd, Lck, Eif4a3l1, Ighv1-67, Bloc1s5, Eps15l1, Arl13b, Entpd3, Sh2b2, Csrnp1, Slc41a1, Mki67, Pi4k2a, Gm2a, Nxt1, Retreg1, Gm13199, Slx4, Srp9, Drc1,
Eme1, Nrip1, Fcrla, Ttc16, Klf10, Vldlr, Wnt1, Efcab10, Slc12a8, Gramd4, Pde11a, Ppara, Drc8, Akain1, Spata13, Mtss2, Atp1b2, Anapc15, Ptges3, N4bp3, Tmem184a, Astl, Pafah1b1, Vstm5, Bach2,
Gatad2a, Nup93, Hps3, Aatf, Asic4, Steap4, Atp6v0a4, Lpcat1, Kif23, Zbtb45, Utp14b, Klhl24, Stk38l, Cgn, Rnf182, Sgms2, Wrap73, Efcab7, Hsd17b6, S1pr2, Ush2a, Cd274, Ift122, Dcdc2c, Alg2,
Knstrn, Sspo, Ccne2, Derpc, Lrrc1, Klhl6, Vrk2, Pcdhac2, Pced1a, 4930519G04Rik, Atp2b4, Rchy1, Cdc42ep3, Sec22a, Ncald, Scaf8, Cebpz, Chd2, Abcb1b, Tmem132c, Tmem125, Cars1, Ilf2, Hunk, Nkd2,
Pelp1, Ube2h, Zmym6, Cnot10, Rhobtb1, H2ac8, Fmc1, Paics, Stx18, Ptx3, Rabl6, Kcne3, Fbxl21, Taf7, Hnrnpu, Ganc, Zfp622, Lrrc42, Ank2, Zfp617, Ccne1, Pdcl, Galr3, Eef2k, Mipep,
Gm10644, Aptx, Cdc73, Des, Ncapg2, Ranbp3, Tbc1d10a, Ift25, Ap1s3, Masp1, Rad17, Rnf130, Fcgbpl1, Gstm1, Ing4, Rdh13, Ift38, Tyw3, Sord, Otulinl, Uaca, Rnf38, Rasgrp2, St6gal2, Sucnr1,
Vim, Entpd5, Ccdc28a, Paip1, Dhdds, Zc3h11a, Fancd2, Or2z2, Lgi2, Slc25a40, Smarce1, Eloc, Gscdt, Ddx43, Clic1, Zfhx3, Ubl3, Tomt, Slc25a38, Ppp1r13l, Poglut1, Flnb, Efhd1, Kctd1, Slc5a4a,
Zfp523, Serinc1, Xxylt1, Cend1, Scpppq1, Cdc42bpa, Srrm1, Ptma, Cyth4, Wif1, Zfp280b, Tnfaip8l1, Zfp970, Myadm, Tmem89, Cntnap2, Kcna4, Sgsm1, Tmem158, Gdap1l1, Zfp748, St3gal4, Wiz, Wdr83os, Eef1d,
Caprin1, Hoxd12, Ankrd44, Hsd17b13, Smim33, Kcng1, Msl1, Erfe, Stk39, Rilpl1, Ganab, Mtm1, Ube2d1, Sh3bp5, Lsm10, Tprkb, Zfp422, Nkd1, Vstm4, Rassf1, Lamp3, Cdc42ep1, Prkag2, Sptan1, Nmral1,
Rsrp1, Iffo2, Prmt5, Clpp, Ammecr1l, Scaf1, Prrg1, Usp1, Zcchc10, Sgk3, Plagl2, Nrarp, Chtf8, Gle1, Sema3a, Zfp446, Lsg1, Prickle2, Tcta, Sp140, 1700001J03Rik, Nrg1, R3hcc1l, Gpc5, Prox1,
Prim2, Yars2, Tm2d2, Slc27a3, Cd300c, Zbtb21, Cacul1, Tbc1d8, Prx, Chac2, Tnip1, Alg12, Crls1, Iftap, Cckbr, Pih1d2, Cisd2, Zfp454, Fam149b, Aco1, Cnga1, Megf10, Tulp1, Pcna, Tubd1,
Tlr4, Tmem191, Sez6l2, Rhbdf1, Slc8a3, Poc1b, Tars2, Lypla2, Atp5mg, Kidins220, Bcap29, Psenen, Rmnd1, Yipf6, Pknox2, Rmc1, Mex3c, Nsun6, Tram1, Ankrd12, Card9, Cdca8, Zfp963, Tet2, Gm5113,
Slc37a3, Vps50, Trem1, Col15a1, Smc6, Mro, Zfp212, Copg1, Tmem150b, Cnn1, Kras, Erich3, Agpat5, Tmem196, Wdr45, Psmb8, Wdr81, Dstyk, Dtnb, Foxl2, Pex7, Slc25a32, Tdh, Prorsd1, Ddx23,
Gm10643, Mto1, Smco3, Ccdc32, Pcdh9, Gzma, Hsd17b12, Pvr, Myl2, Spns2, Gm10337, Plag1, Traj50, Cyb5r4, Cacna2d1, Prn, Cct3, Med19, Atp13a3, Ppm1f, Plekhm3, Kdm7a, Cfap20, Rab11fip3, Pex1,
Gpatch4, Agfg2, Cyp24a1, Mylk, Ggnbp1, Mrm1, Agfg1, Sun5, Patl2, Nucleolin, Clu, Rnpepl1, Dpysl3, D630044L22Rik, Slc35b1, Hk2, Dhx16, Nuf2, Rnf112, Yap1, Slc25a46, Grb7, Ucp2, Gm20422, Rsl24d1,
Atg5, Taf9, Tm4sf5, Calcoco1, Trim59, Lrrc75b, Pcdhgc3, Gask1a, Churc1, Fxr1, Zbtb6, Prom2, E2f5, Slc6a8, Kctd15, Dusp7, Plekhg1, Palm, Ncf2, Gad1, Spon1, Greb1, Dhx15, 4930518I15Rik, Nos1ap,
Hykk, Pde8b, Cops5, Txnrd1, Itgb3bp, Ppil4, Pcx, Gnao1, Rnf115, Gne, Polr1has, Mmel1, Mrtfb, Aadat, Slco1c1, Plekhm1, Slc22a6, Anxa4, Ift20, Anks1, Nuggc, Prr15, U2af1, Pafah1b3, Lmod3,
Ubr4, Litaf, Zfyve19, Timm23, Serp1, Asxl3, Pogz, Basp1, Cap2, Msi2, Srebf2, Oga, Hdac7, Lrch1, Mrpl4, Zfp354c, Akr1c14, Lpar1, Rabggtb, Aoc1l1, Cdc26, Ccdc74a, Pknox1, Dusp12, Btg1,
Cfap97d1, Clstn1, Osbpl11, Ankrd37, Gm3086, Eml1, Fbxw25, Gmcl1, Wdtc1, Apoc2, Sh3tc1, Lss, Mthfd1l, Cul4a, Unc5a, Sfmbt2, Man2c1, Tmem219, Parvb, Spag4, Lrp1, Eif2ak1, Srp68, Etv3, Camk2d,
Slc3a2, Itga10, BC034090, Tie1, Megf8, Armc5, Slc27a5, Bin2, B3galt5, Zbed4, Gm21985, Rab11fip2, Gemin4, Hps5, Rtel1, Ca4, Galm, Hoga1, Wwp1, Crtap, Igsf8, Lars2, Lratd1, Tufm, Scfd1,
Trmt2a, Rbm45, Smpd4, Ppp6r1, Prxl2b, Cox19, Hpse, Spag7, Timp4, Dnajc12, Adgra3, Dennd4b, Usp43, Ccdc121rt3, Col14a1, Gstm4, Dach1, Gpr101, Mgat4d, Tbc1d31, Fam169a, Crybb3, Selplg, Lef1, Abl2,
Nfya, Dusp14, Palb2, Kctd18, Cep170, Dock9, Klk12, Hint3, Rpl41, Zfp26, Abcc3, Rabgap1, Cstb, Sox18, Elp1, Rab28, Krtcap3, Spata32, Slc2a6, Hapln3, Tpd52l2, Ncapg, Pex11g, Snu13, Slc35g1,
Acd, Gucd1, Prm2, Grin2a, Galk1, Eno2, Snx11, Snrpn, Abhd4, Susd6, Amn1, Mrm2, Stx4a, Cthrc1, Mon1a, Nup160, B3gat2, Ninj2, Sugt1, Cul2, Rnf220, U2af1l4, Uqcc4, Cct5, Prkcz,
Lsm14a, Prr29, Sfmbt1, Cib1, Zfp960, Ldb1, Slc15a5, Osgepl1, Morf4l2, Slc34a2, Slf2, Fancg, Cep95, Entpd1, Dll4, Pclaf, Iglon5, Pramel12, Trim14, Tomm20l, Sel1l, Mysm1, Gm21992, Mrps30, Rnpep,
Bnc1, Tmem50b, Dffb, Sec24d, Hsh2d, Ephx1, Abhd17c, Azi2, Iigp1c, Gpt2, Papln, Foxred1, Draxin, Mgst3, Acbd5, Svopl, Ttc32, Acsm4, Trmo, Elobl, Tm4sf1, Phtf2, Cox16, Mtfr1l, H2-M10.3,
Gfpt2, Gfm2, Trbj1-6, Gmppa, Farsa, Mat2b, Prdm10, Uck2, S100a6, Tfb2m, Mindy2, Golph3l, Zdhhc3, Csdc2, Ppp1r1b, Prkg1, Ttc39d, Mapk9, Rftn1, Rpl4, Cdc25b, Ddx59, Ubap1l, Pdyn, Prdm15,
Rad54b, Mrps2, Cul3, Rtkn, Atp8b5, Fgfr1, Mgat5b, Ythdc2, Khdc4, Cdk5rap2, Synj2, Tor1a, Hpcal4, Cycs, 4921528I07Rik, Eif4ebp2, Pcyox1, Pdia5, Gm20479, Eif4g1, Mov10, Sec11a, Wwc2, Mettl18, Padi6,
Ercc4, Izumo4, Ube2q2, Ndufaf7, Pfkfb3, Fam110c, Gstp1, Klk11, Tsen2, Llgl2, Fut4, Nbl1, Lipc, Ly86, Ramacl, Med6, Emp1, Piezo1, Sh3bp5l, Hfe, Ocrl, Terb1, Csde1, Fgd4, Proz,
Troap, Smarcd2, Prok1, Tnpo3, Naprt, Cabyr, Dhrs9, Zfp27, Mrps10, Tspan10, Optn, Erlec1, Lyar, Dlg2, Polr3k, Shcbp1, Fbxo44, Smyd4, Pam, Prtn3, Rab40b, Ppp1r36dn, Poldip2, Naa35, Cep162,
Abcg2, Insc, Col28a1, Grm1, Nek4, Cdh26, Gpn2, Nkapl, Papolb, Arhgap1, Smc2, Ccni, Tvp23b, Chmp7, Ablim2, Nemp1, St3gal1, Ttf2, Galnt7, Tnip2, Armcx4, Suco, Adck2, Tmem200b, Txk,
Cfap97, Zrsr2-ps1, Arrdc4, Cxadr, Kmt2a, Tvp23a, Dhx35, Recql, Degs1l, Prr11, Il17rc, Letm1, Oaz2, Lzts2, Lrrc37, Get1, Suox, Aprt, Dnmt3b, Mn1, Zfp850, Gtf2ird2, Aste1, Tmem223, Rec8,
Bclaf3, Xkr5, Actn3, Stpg4, Tomm40l, Ppp1r7, Hoxb7, Ints5, Fhod1, Rundc1, Cnot4, Sf3a3, Cimap1a, Ranbp6, Cfap44, Irf2, Ajap1, Frg2f1, Ndufb5, Haao, Agap1, Ddx39a, Tox, Clnk, Plxdc1,
Mlkl, Gcnt4, Magohb, Il15ra, Epb41l4b, Cdk12, Gfi1b, Cdc37, Snrnp27, Polr2h, Sec22b, Tmem43, Ccdc185, Slc12a6, Ska3, Rimklb, Secisbp2l, Ndufa12, Tpst1, Sema6b, Dtwd2, Popdc2, Cenps, Coa4, Prrt2,
Omt2a, Plpp3, Sod2, Sack1a, Stk40, Astn2, Impact, Gm20503, Clock, Lgals1, Gpa33, Tektl1, Klhl21, Gapdhs, Cript, Sil1, Ceacam2, Mis12, Arhgap29, Vps9d1, Mier3, Mix23, Slc66a2, Hcrtr1, Slc41a3,
Macrod1, P2ry6, Pygm, Pagr1b, Klhdc10, Tnni3, Slc49a4, Aldoa, Saxo1, Lrrc41, Tspyl1, Hoxa4, Pheta1, Jmjd8, Fkbp1b, Foxr1, Cldn23, Nfkb1, Pnpla7, Phf20, Lbx2, Mrps12, Ptpn18, Defb47, Shld2,
Acvr1, Nr1h2, Zfp526, Dennd1c, Eef1akmt1, Kat2b, Cacng6, Cyp4a31, Zc3h12a, Htr1d, Pxn, Csf1, Iqsec3, Cerk, 4930558K02Rik, Pdcd2, Isca2, Trim25, Luc7l2, Cox6b1, Aph1b, Htr2b, Vps13b, Cp, Trpv4,
Cdc42se2, H2aj, Xpnpep3, Cyp27a1, Calcr, Hsd3b3, Psme4, Gm136, Fam240b, Erbb4, Nsg1, Sap30bp, Smdt1, H3c1, Zfp395, Adamts18, Cdh4, Trappc4, Fzr1, Trim12c, Angel1, Adamts9, Smim8, Orai1, Zdhhc12,
Diras1, Ergic2, Pigs, Muc4, Ppip5k2, Prph2, Eci1, Zfp182, Atp5mc2, Tspo2, Jam2, Adora2b, Igkv2-137, Esp6, Agps, Rab20, E2f8, Lrrtm3, Bicdl2, Adat1, Arpp21, Fbxo9, Nav1, Mis18bp1, Cabp7,
Sox13, Ift70b, Lhx6, Nedd9, Gins4, Ppm1d, Znrf3, Ccdc136, Ifitm6, Pcdhgb7, Pop7, Zfp213, Wdr38, Csnk2b, Ghr, Lmnb2, Pofut2, Smg8, Klhl20, Ltbr, Tmem72, Mtnr1a, Spata31d1e, Kat6b, Nalcn,
Rnmt, Dstn, Sfxn5, Gtpbp6, Gm15737, Pou3f1, Glb1l2, Zbtb43, Eif3d, Ap4e1, Selenom, Pradc1, Fis1, Zfp513, Gm44501, Gm43191, Trim68, Coro1c, Ddx41, Cept1, Hps6, Camk2a, Muc3a, Plin5, 1700028K03Rik,
Arhgap30, Cda, Apc2, Mapk15, Dctn6, Vmn1r88, Tsn, Cideb, Clip4, Morc2b, Sec24b, Stab1, Slc29a1, Nr2f6, Cog5, A830005F24Rik, Fndc10, Paox, Polr1e, Spag1, Or2ag2b, Pacsin2, Pheta2, H2ac6, H2-K1,
F930017D23Rik, Snx31, Camk2b, Rad50, Snrpd1, Try4, Arid5a, Mrps21, Prlhr, Kpna1, Arhgap12, Fbxw11, Stoml2, Rab11fip4, Washc5, Syt1, Mcm4, Nudcd2, Dnali1, Mak16, Bcl2l11, Cyp4f18, Tmem178b, Kel, Srcap,
Gphn, Ncaph, Aifm3, Arrdc1, Khdc1a, Vdac1, AW146154, Efcab11, Osbp, Lin54, Pgam5, Rubcn, Six3, Cmss1, Kmt5b, Dcaf7, Sox11, Vtn, Prkag3, Hmgb1, Sgk1, Usp29, Impa1, Bcas1, Tstd1,
Tmem222, Foxj3, Igf1r, Blzf1, Cyc1, Chp1, Corin, Sez6l, Zfp444, Cdc14b, Pdf, Oas1h, Stx17, Nkap, Mroh7, Ipo5, Ank3, Prex2, Lama4, Ccdc12, Galp, Map3k11, Zfp697, Egr2, Nlk,
H2-Q7, Csnk1g3, Ifi35, Rfx4, Kif7, Nop2, Mcm6, Zcchc24, Dhodh, Ppp1r3b, Xrcc4, Bcan, Mkx, Clip3, Fam222a, Xpo7, Tmsb15a, Tmem63b, Clvs1, Ddit4l, Kynu, Obox8, Ddx19b, Lrrc37a, Fam184b,
Aqp3, Cox10, Cad, Krt2, Pde9a, Fancb, Trim37, Dnmt3a, Sinhcaf, Ap3d1, Fam78b, Dhx9, Dysf, Stam, Serinc5, Tstd2, Wbp2, Akap10, Rorc, Dzip1, Macrod2, Yy2, Aldh18a1, Prrt1, Susd2,
Chi3l1, Maged2, Dusp26, Tnfsf9, Akap11, Casp7, Zcrb1, Nr6a1, Txn2, Dync2i1, Resf1, Cd81, Igf2bp1, Gpr88, Auts2, Nbea, Fam181b, Hlcs, Fastkd3, Lamtor2, Rrbp1, Sfta2, Hspa12a, Wdr76, Dclk1,
Rtcb, Or7e166, Slc24a3, Daxx, Parvg, Pitpnm2, Psen2, Catsperg1, Tax1bp1, Vps52, Yars1, Ptger1, Megf9, Mdm4, Ptpn4, Krtap13-20, Mocos, Polm, Letm2, Nedd4, Tmem126a, Tpk1, Proser1, Adipor2, Hnrnpa0,
Chd1, Cyp4v3, Lsm4, Lrrc27, Acsl5, Thap12, Gna13, Nfrkb, Arhgap8, Eri1, Bak1, Serpinb5, St6galnac2, Ttn, Ltbp1, Cirbp, Arfgap3, Fam135b, Zfp319, Scamp1, Tubgcp2, Rc3h1, Ciart, Sox17, Wscd1,
Gm21738, Got1, Tpm3-rs7, Iqce, Fgfr4, 4930503L19Rik, Maf, Znrf1, Ndufs5, Nsmce2, Pmis2, Ppp1r26, Rraga, Spats2l, Nsd1, Rabgap1l, Myt1, Serac1, Fbxl20, Rbpjl, Lcmt2, Ddias, Atp2a1, Ak3, Pdxdc1,
Cyb561, Wdr75, Napb, Tmem18, Calca, Fnip1, Magi3, Msl3l2, Rsbn1l, Rpusd2, Ttc24, Npffr2, Cfdp1, Atp5f1b, Zfp248, Matk, Prdm13, Zfyve16, Cstf3, Dlgap4, Odad4, Foxred2, Flii, Gm6658, Carm1,
Camkk1, Prss57, Arid4a, Idi1, Smim13, Arhgef33, Ubc, Prrg4, Prelid1, Glipr2, Vps33a, Sec61a1, Alkal2, Pcdh7, Dzank1, Aplp2, Pde4dip, Bin1, Med22, 2410002F23Rik, Abcc10, Mgat4b, Il20, Fbxo6, Dnm1l,
Ciapin1, Zfand2b, Cog4, Camta2, Slc39a8, Cyren, Rbbp6, Pole4, Efhc2, Mcm8, Gm10778, Epg5, C1qtnf4, Tpd52, Srfbp1, Or10p21, Celf1, Bnip5, Habp4, Fam20b, Ighv2-2, Hipk2, Elmo3, Ldaf1, Stk24,
Acsm3, Gm5627, Prtg, Slc16a13, Ric8a, Pkp3, Itprip, Haus1, Faf1, Creb3l1, Crygn, Hspa8, Dhrs1, Mitf, Syngr1, Phlda3, Cenpc1, L3mbtl1, Galnt6, C1qa, Cmtm2a, B3gat3, Tuba1b, Slc2a10, Ddx47,
Guca2b, Clcn7, Lzts3, Eif4a2, Ap3s2, Gtsf1, Rnf225, Cdk2, Fam13a, Wdr5b, Ccdc141, Tcea1, Flna, Tbrg4, Hat1, Usp3, Ndrg3, Clstn3, Map2k6, Inpp1, Sstr3, Kif1b, Nr5a2, G3bp2, Zfp830,
Htra1, Necap2, Gm10974, Gys2, Podn, Tdrd6, Ifna13, Ndufs3, Mrpl37, Pkn1, Gm867, Spry4, Trmt6, Acly, Hectd3, H2-T27, Rbbp5, Hoxc5, Septin14, Anks3, Bud31, Frmd4b, Gdf1, Fam110b, Ivns1abp,
Tbx2, Commd1, Syn3, Slco4c1, Nherf4, Tmprss13, Stx7, Zfp1003, Iglc2, Rhoa, Stau2, Mettl2, Rsl1d1, Amz2, Cuzd1, Aldh2, Sptlc1, Emc10, Kansl1, Bmi1, Maoa, Lrrc57, Tfr2, Smim17, Dtx3l,
Kcnip2, Kdm2b, Triap1, Unc45b, Slc19a1, Agrp, Rpl37, Sytl1, Cbx5, Sesn3, Pdlim7, Cth, Pcdha4, Cfap299, Tktl2, Bdh2, Lrrtm2, Crhr2, Kap, Rps19bp1, Eif3b, Wwox, Hexim2, Krt14, Mrpl2,
Lrrk2, Kcnt2, Hmg20a, Kiaa0895, Htra2, Gemin7, Padi3, Map3k9, Abhd12, Ssb, Cdkn3, Ddhd2, Vsnl1, Tapt1, Glg1, Gmfg, Tmem253, Nrxn3, A730061H03Rik, Kctd16, Plekha3, Acot12, Asf1a, Prodh, Immp2l,
Ccnh, Nid2, Large2, Plb1, Cbx1, Zfp37, Rpl36a, Clec4b1, Fundc1, Asxl1, Cklf, Tnk1, Brca2, Cnot1, Oas1c, Hnrnph2, Paip2b, Tmem116, Ruvbl2, Rpn2, Aldh3b1, C030005K15Rik, Slmap, Lrrtm4, Rbpj,
Snw1, Ebf3, Anapc1, Ecd, Slc26a10, Tex15, Zbp1, Wsb1, Ksr1, Map3k3, Rgs8, Ccdc89, Nfyc, Znhit2, Prodh2, Dner, Il6ra, Calb1, Trbv5, Usp42, Zdhhc24, Lgr6, Gm11084, Arhgap40, Snx12,
Thap1, Cep131, Eif2b4, Nup205, Amer2, Eef1akmt3, Spp1, Tagln3, Rab3b, Wdr33, Faap100, Prdm1, Nek6, Has3, Mmp11, Strada, Rgs6, Grpel2, Gusb, Xrra1, Mrpl16, Cimip5, Fzd1, Lrfn3, C1rl,
Nat8l, Tbkbp1, Slc9a4, Bmpr1b, Jsrp1, Clcc1, Timm44, Mlph, Pyroxd2, Ifnz, Elovl1, Slc35e2, Raet1d, Sphkap, Sgpl1, Alyref, Pag1, Trim30b, Polr1a, Mef2c, Nol7, Spmap2l, Racgap1, Lrrfip1, Prmt6,
Rpl3, Synj1, Tle1, Pfn3, Ipo4, Bbip1, Cdcp2, Zfp583, Atat1, Mrps11, Pcf11, Rab25, Ikzf3, Pard3b, G6pc1, Mapkbp1, Slc4a2, Nt5m, Sppl3, Hnrnpf, Sec14l3, Prps1l3, Prkaa2, Cnpy1, Rxrb,
Itgb2, Slc35e3, Nxt2, Gjb6, Hrh1, Tlk2, Chd1l, Il23a, Fubp3, Champ1, Tspyl4, Setd2, Exosc2, Gtf3c5, Cfap65, Mtnd6, Slc29a3, Gkap1, Slc25a20, Hnrnpd, Tectb, Bcl2l13, Capn13, Atf2, Lztr1,
Mtfmt, Pcnx1, Tcte2, Rnf6, Dcdc2a, Odc1, Elp5, Rbbp7, Pcnt, Eogt, Cd300lb, Fam187b, A2m, Arl4c, Gjd3, Pcyt1a, Ttbk1, Cd84, Adrm1, Aldh16a1, Avp, Efnb3, Slc22a5, Pitpna, Grb10,
Wnt10b, Map3k15, Phlpp2, Xtbd1, Zbbx, Plek, Zfp639, Ppp2r2c, Fhl4, Slco2a1, Ccnf, Gpbp1l1, Scgb2b2, Ptgds, Uap1, Wls, Wasf3, Rnf152, Lrch4, Rwdd2a, Romo1, Tdpoz2, Adra2b, Btbd2, Pcp4,
Zscan29, Tnfaip8, Prss45, Nqo2, Mpv17, Usp9x, Epm2aip1, Castor2, Ptpn3, Rnf11, Taok3, Brd8, Zc3h14, Eri3, Ccdc51, Cipc, Defb10, Rgs11, Zfp407, Hspa14, Pmp2, Hsf2bp, Sdc4, Artn, Tanc2,
Atp5mc1, Calhm6, Esd, Ces5a, Mafa, Vps13c, Fbln1, Sdc3, Rbbp4, Gsn, Ss18l2, Mettl5, Pmel, Amdhd1, Coq9, Ipcef1, Fabp7, Ldha, Vangl2, Brpf3, Irgm2, Wnt3a, Eddm13, Zfp595, Abi1,
Lsm14b, Kansl2, Ctc1, Zgrf1, Pcmt1, Gak, Trav13-4-dv7, Zfp946, Zfp820, Nploc4, Prr36, Hmgb2, Araf, Ctdp1, Hsd11b1, Arhgef39, Gm9925, Utp4, Reep2, Zfp819, Capzb, Mocs3, Spin4, Dynlt3, Cmtm8,
Galnt11, Sbk1, Bola2, Tead3, Itgb6, Gemin6, Btg3, Slc1a2, Vti1b, Tiam2, Chd6, Cdk15, Elovl7, Tmem229a, Cdc23, Rrp1, H2ac22, Fkbpl, Micu2, Btn2a2, Mall, Zdhhc6, Fgf10, Acad9, Kcnab2,
Etv1, Nrg4, Rad54l, Pnrc2, Ltb4r2, Ncoa6, Zfp937, Mxra8, Gramd1a, Hnrnph1, Lmna, Nsfl1c, Eif5, Bmpr1a, Kcnrg, Srp72, Snai1, Kif1c, Olfm1, Snf8, Odad1, Trnt1, Dusp18, Noa1, Slc27a2,
Sema4d, Clasp1, Zfp354b, Zfp324, Casp8, Msrb1, Cercam, Tekt1, Dtx2, Rpl6, Map1lc3b, Scgn, Zfp9, Acsm1, Hs6st3, Ascc1, Cpa6, Lrfn2, Cep55, Cnmd, Col7a1, Irf3, Vti1a, B4galnt2, Gm16968,
Gpr83, Erln, Ptgs2, Cntrob, Thsd4, Tedc1, Gm9978, Hivep1, Vrk1, Pmm1, Myo1a, Peg10, Cdk13, Wars1, Ddo, Cpt1b, Lpar2, Abo, Fer1l6, Selenow, Anxa9, Grp, Pkd1l1, Rgs20, Cdc20b,
Unc13b, Gm49486, Gfus, Pbrm1, Rab6a, Matr3, G6pc3, Rnf186, Mettl3, Col4a1, A630010A05Rik, Stmn2, Thg1l, Ccdc174, Rassf7, Tgfb2, Josd2, Dtx3, 2310009B15Rik, Coq8a, Ino80b, Gpr68, Mgrn1, Spin1, Npc1,
Plaat5, Gas7, Tas1r1, Dvl2, Fgl2, Trim44, Arl6ip5, Stag3, Nedd1, Rinl, Xpa, Sh3bgr, Tec, Ppp1r12a, Zmiz1, Ocel1, Snrnp70, Thrsp, Fahd1, Babam2, Osbpl2, Elmo2, Zfp982, Rsph6a, Defb1,
Dhrs11, Psmc3ip, Slc7a5, Slc25a22, Bccip, 2700049A03Rik, Zcchc8, Ccdc158, Tmem184c, Amdhd2, Ankrd10, C2, Foxj1, Tet1, E2f3, Mecr, Crybg1, Sesn2, Klc2, Crnkl1, Gata3un, Zranb2, Pdpr, Timm21, Hoxa9,
Rpl7, Casp16, Brip1, Abcg4, Nabp2, Tmem232, Six5, Sharpin, Mtg2, Rac1, Amh, Klhl26, Ilf3, Spem2, Etfbkmt, Hddc2, Uhrf1, Tacc1, Ly6g6c, Igf2, Bag4, Cldn12, Spaca7b, Taar6, Gm20547,
Dgat2, Lingo1, Kdm1a, H2-T22, Sh2d2a, Ptges3l, Dpy19l3, Pitx1, Adamts15, Boc, Tmem268, Plod3, Cysrt1, Slc45a1, Mif, Zfp957, Zfp511, Trpm3, Il1rap, Hps4, Slirp, Pcdha6, Crb1, Diablo, Rps28,
Il11, Cic, Tbc1d9b, Trav8n-2, Mcub, Zfp280d, 1700018B08Rik, Dnai3, Cbx6, Knl1, Zfp1008, Epha1, Golm1, Adcyap1r1, Ltc4s, Or2i1, Ccdc162, Ly6g6d, Higd1b, Akap6, Toe1, Rnf121, Tmtc3, Zkscan17, Frem3,
Zfp85, Atg9b, Psip1, Zhx1, Kcnd3, Cnnm4, Stim2, Grem2, H1f3, Nebl, Foxo1, Nup35, Rbm33, Snx5, Pafah1b2, Magi1, Abcc2, Flt4, Samd11, Spag9, Adpgk, Usp6nl, Det1, Tnpo2, St14,
Adam10, Jam3, Septin7, Sema3b, Dync1li2, Capn11, Acox3, Zfyve26, Slain1, Pdzd8, F2rl1, Prickle3, Gabrb1, Fam228b, Mutyh, Tmem176b, Slitrk3, Gpx3, Pcdhac1, Zfp809, Mpc2, Prrx2, Arih1, Col5a3, Ano5,
Dnajc27, Stard3nl, Fam20a, Traj27, Akirin2, Ermp1, Tmbim6, Idh3b, Iba57, Lratd2, Khsrp, Acot11, Osbpl3, Nnt, Ccdc13, Recql5, Ccdc9b, Cstdc4, Smarca4, Ube2j1, Fam227a, Rbl2, Ubxn11, Ddx21, Ranbp1,
Ppp2r1a, Dnai1, Chrdl2, Scart1, Zdhhc9, Tmem45b, Usp39, Brca1, Gprasp2, Tapbp, Sytl2, Cntnap1, Pycr1, Klf13, Rplp1, Myrf, Elovl6, Mfng, Fbxo40, Ankrd26, Ifngr1, Serpina3i, Ncoa7, Psmb11, Runx2,
Atm, Hint1, Esrp1, Tmed6, Braf, Tomm20, Rpp30, Hmga1, Slc45a3, Zzz3, Mreg, Or8a1b, Nadk, Npl, Bcl3, Slc16a5, Ttll13, Dhrs7b, Alpk1, Hnf4a, Mvb12b, Neil1, Gins3, Prrc2a, Cct6b,
Ptprr, Med14, Slc12a9, Myl4, Epc1, Rpusd4, Upk3bl, Dab2, Dmrt1, Luc7l3, Zfp467, Msantd3, Drd1, Epha7, Tmem37, Krt9, Bag2, Slc6a20a, Tnfsf11, Opn1sw, Esrrb, Cspp1, Smim30, Tpbgl, Gpd2
